regulation of intracellular steroid hormone receptor signaling pathway (GO:0033143)
Drosophila melanogaster, FlyEnrichr library GO Biological Process GeneRIF Predicted zscore

Set type: genes predicted for the term from their co-expression with genes already linked to it

Genes (46):
- jing (jing)
- ewg (erect wing)
- AGO1 (Argonaute-1)
- Fs(2)Ket (Female sterile (2) Ketel)
- ADD1 (ADD domain-containing protein 1)
- Mrtf (Myocardin-related transcription factor)
- DIP2 (DISCO Interacting Protein 2)
- Pc (Polycomb)
- Ptp69D (Protein tyrosine phosphatase 69D)
- wde (windei)
- Crtc (CREB-regulated transcription coactivator)
- skd (skuld)
- wdb (widerborst)
- Ptp10D (Protein tyrosine phosphatase 10D)
- disp (dispatched)
- PlexB (Plexin B)
- brat (brain tumor)
- Eph (Eph receptor tyrosine kinase)
- N (Notch)
- psq (pipsqueak)
- dlp (dally-like)
- chn (charlatan)
- Gug (Grunge)
- PDZ-GEF (PDZ domain-containing guanine nucleotide exchange factor)
- Wnt5 (Wnt oncogene analog 5)
- E(bx) (Enhancer of bithorax)
- fs(1)h (female sterile (1) homeotic)
- hang (hangover)
- fz (frizzled)
- mahe (maheshvara)
- Cip4 (Cdc42-interacting protein 4)
- shg (shotgun)
- mnb (minibrain)
- Set8 (SET domain containing 8)
- heph (hephaestus)
- spen (split ends)
- DCP2 (Decapping protein 2)
- S6kII (Ribosomal protein S6 kinase II)
- RhoGAPp190 (Rho GTPase activating protein p190)
- chif (chiffon)
- g (garnet)
- CTCF (CTCF)
- pum (pumilio)
- chm (chameau)
- CtBP (C-terminal Binding Protein)
- cg (combgap)
